Panc 04.03
Homo sapiens, Enrichr library DepMap CRISPR GeneDependency CellLines 2023

Set type: genes whose CRISPR knockout reduces the fitness of a cancer cell line
Resource: https://depmap.org/

Genes (436):
AARS2, ACACA, ADAT3, ADSS2, AGAP9, AHCYL1, ALDOC, ANAPC13, ANKRD17, ANKRD49, ANKRD52, APH1A, ARF1, ARHGAP11A, ARHGEF5, ARHGEF7, ARPC2, ASH1L, ATIC, ATP23, ATXN10, BAP1, BARD1, BCAR1, BLTP2,
BRAT1, BRCA2, BRD1, BRD2, BRPF1, BTAF1, C17orf58, C18ORF21, C1QTNF4, C3orf38, C9orf78, CAD, CAMLG, CAND1, CCNC, CD177, CD276, CDC25B, CDH1, CDK6, CEP152, CEP85, CEPT1, CERS2, CHTOP,
CLK2, CMIP, CNN2, CNOT7, COASY, COIL, COX6B1, COX6C, CPOX, CSDE1, CTC1, CTDNEP1, CTNNA1, CTNNB1, CTNND1, CUL2, CWC25, CXADR, CXXC1, CYB5R4, CYC1, CYFIP1, DCTN1, DDA1, DDX1,
DHODH, DICER1, DLD, DLG5, DLST, DNAJB6, DNLZ, DOCK5, DPY19L2, DRAP1, DROSHA, E2F1, EAF1, EDC4, EFR3A, EGFR, EHMT2, EIF5AL1, EIF5B, EMC1, EMC4, ENO1, EPOP, ESCO2, ESRRA,
EXOC2, EXOC8, F11R, FAF2, FAM120A, FAM50A, FASN, FBXO11, FCGR1A, FCHO2, FERMT1, FGFR1OP2, FH, FIS1, FLII, FOSL1, FOXA1, FOXM1, FPGS, FUBP1, FURIN, GART, GATAD2A, GET1, GFM1,
GGNBP2, GLRX5, GLS, GNA13, GNPNAT1, GOLGA6D, GOLGA6L6, GOLGA8N, GOLGA8R, GOT2, GPI, GRAP, GSDMA, H2BC26, HAP1, HAPLN2, HEATR3, HEXIM1, HIKESHI, HMGN1, HNF1B, HNRNPA1L2, HSBP1, IDH3A, IFITM2,
IGF1R, IGLON5, ILK, IMPDH2, INTS10, INTS13, INTS14, INTS15, INTS4, IPO5, IRF2BP2, IRS1, ISCA1, ITGA3, ITGB1, JMJD6, JUNB, KAT6A, KCTD10, KIF14, KIF18B, KIF2C, KLF10, KLF5, KMT2D,
KRAS, KRT33A, KRT8, KRTAP5-1, LAGE3, LCE1B, LCE1F, LCE2C, LCMT1, LENG1, LENG8, LGALS9, LIAS, LRRC37B, LSM12, LSM14A, LST1, MAEA, MAP1LC3B, MAP3K2, MARK2, MATR3, MEAF6, MED10, MED15,
MED19, MED23, MED24, MED25, MED7, METTL1, MGAT1, MIMS1, MLX, MON1A, MPRIP, MRPL24, MRPS25, MSL1, MTHFD1, MTR, NAA35, NAA38, NACA2, NAMPT, NASP, NCKAP1, NDE1, NDUFA13, NFE2L3,
NFYA, NIPBL, NISCH, NME2, NPM1, NSMCE1, NSMCE2, NSMCE4A, NUP188, NUP35, NUP58, OR4C46, OR4D9, OR4N2, OR6C6, OR8A1, OR8I2, ORC3, OST4, PARD6B, PARS2, PCNT, PDCL, PDCL3, PDS5A,
PEX6, PFAS, PGM3, PGP, PHF12, PIGH, PIK3CA, PIK3R4, PKN2, PMM2, PNISR, PNKP, POLR1G, POLR2M, POM121, POT1, PPCS, PPM1G, PPME1, PPP6C, PPP6R3, PRAMEF18, PRCC, PRPF39, PRUNE1,
PSENEN, PSMG1, PTBP1, PXN, RAB10, RAB6A, RABIF, RANBP1, RARS2, RBIS, RBM12, RBM18, RBSN, RCOR1, REV3L, RFK, RGP1, RHOA, RIC8A, RNASEK, RPIA, RPL13A, RPL15, RPL21, RPL23A,
RPL35A, RPL36A, RPL6, RPL7L1, RPRD2, RPS10, RPS2, RPSA, RRAGC, RRN3, RSAD1, RTRAF, RTTN, SAP130, SCAF1, SCYL1, SDHA, SDHAF2, SDHB, SEPHS2, SEPTIN9, SHC1, SIGLEC11, SINHCAF, SLC1A5,
SLC25A26, SLC25A41, SLC38A2, SLC39A10, SLC3A2, SLC4A7, SLC7A1, SLC7A5, SLF2, SMG1, SMPD4, SMS, SMURF2, SNRNP48, SNRPD3, SOWAHC, SP1, SP2, SP3, SPAG5, SPRR1B, SPTLC2, SPTSSA, SRC, SSBP3,
STAMBP, STT3A, STX4, STXBP3, SUMO2, TADA2A, TADA3, TAF13, TAF1D, TBC1D28, TBL1XR1, TCERG1, TCF7L2, TEAD1, TEN1, TFAP4, TGFBR1, TGIF1, THRAP3, TIPARP, TIPRL, TJP1, TKT, TLK1, TLN1,
TM2D1, TMEM201, TMSB10, TNPO1, TP53BP2, TPRKB, TRAF7, TRMT6, TRNAU1AP, TSC22D2, TSEN34, TSGA10IP, TSPYL5, TTC7A, TUBB4B, UBA5, UBA6, UBC, UBE2H, UBE2S, UBE2V1, UBE2Z, UBIAD1, UFC1, UFL1,
UFM1, UMPS, UQCR10, USP18, UTP14A, UXS1, VCL, VPS16, VPS4A, VPS4B, VPS52, VPS53, VTI1B, WARS2, WASF2, WDR26, WDR36, WDR48, WDR70, WDR73, WWTR1, XRCC2, YAP1, YEATS2, ZBTB7A,
ZBTB7B, ZC3H13, ZC3H3, ZFC3H1, ZFP36L1, ZFX, ZMYND8, ZNF217, ZNF622, ZNF730, ZZZ3
